KLF4 (part 1 of 2)
Homo sapiens, Harmonizome dataset ChEA Transcription Factor Targets

Kruppel-like factor 4 (gut).  (NCBI Entrez Gene Database, 9314)

Link: http://www.ncbi.nlm.nih.gov/gene/9314
Set type: transcription factor
Association: target gene-transcription factor associations from low-throughput or high-throughput transcription factor functional studies
Measurement: association by data aggregation

Genes (4364):
DDX21, CLPP, ELF1, SAR1A, SKIDA1, AIRIM, INSR, RSRC1, ATG7, NAA30, DCTD, METTL1, SLC5A11, ODR4, FNBP1, BYSL, NAA80, NT5DC3, EIF2S2, MGMT, GGA3, KCTD8, GGT1, KHDRBS1, RNF7,
PGM1, CD38, YPEL3, PRELID2, CLK4, SFN, SH3BGRL2, SKA2, ZC2HC1A, PMAIP1, RAX, H2AC4, TRIP4, VPS4A, DYNLL1, ARHGAP30, RBBP8, ANGPTL2, JUND, ATAD2, FCHSD2, STARD6, RRN3, USP22, NOTCH4,
EAPP, MNT, PDSS2, CELF1, AP2S1, ARPC4, RAC3, LIMK1, CHMP3, AFG1L, UBQLN1, THOC6, RTN1, ARRDC2, TYW1, ERGIC3, QRICH1, HCK, RAB24, BUD31, CDK12, RAP2A, NUP188, WDR12, ZRANB2,
COMMD2, TCEAL8, GNG12, CAPRIN2, HMGCLL1, PIPOX, HOPX, HNRNPA2B1, H3C8, GNL3L, BCL3, ARL8A, UBE2N, CDKN1A, HMGXB4, PLAG1, IGF2, EIF1, B3GNT9, LIN7B, MFN2, RPA3, ICAM1, NPHS1, ARL6,
GPD2, IFT20, SARNP, RDH10, FAAH, SMNDC1, TCP11L2, CC2D1A, GCC2, MIMS1, MIB2, TIAM1, FBXO36, SLC1A1, FUS, TPK1, LMAN2, MFSD2B, ACSS2, UHMK1, RNF151, ZBTB40, EIF5, METAP1, DDAH2,
SLC38A4, MAU2, MYBPH, LTK, OSR2, H4C12, PGBD5, BST2, GRIN2A, TGFB1, B3GALT6, LEF1, MPHOSPH9, STRAP, DESI1, SLC25A16, ITPK1, ZNF106, TLE2, LHX1, ZFHX2, IRF6, PTCD3, NTNG2, MMP15,
RANBP17, PPP1R11, TPM4, LAMTOR1, CDIP1, KLHDC3, CDHR1, JUN, TPPP3, OFD1, CERS2, MYCBP, KCTD19, XPNPEP3, MINDY1, TCEAL9, MTHFD1, PRDM6, CDR2, GNA13, RBPJ, STRADA, CLDN4, TPT1, POLD1,
HOXD13, ZNF566, DCUN1D2, GLRX5, IER2, ISYNA1, TEP1, FAM124B, OSR1, PPIH, LGI4, NRDC, CMTM3, ACOT8, VIM, POU2F2, RELN, LRATD1, GTF2H5, REEP1, ATAD3A, TACO1, PRRX1, FXYD7, PGLS,
UTRN, HNRNPUL1, RFX3, RIMOC1, MNMIP1, ESRRA, PIP5K1C, CTCF, TRIOBP, EFNB2, NOP56, MRPS7, KCNH2, HSPBAP1, TAF6, IGSF3, C8orf74, ONECUT1, RALBP1, HINT3, EZR, CDC20, H4C16, FOSL2, RPL3,
BIRC5, IQCE, MRM2, EIF4B, CTNNA1, SACM1L, RCE1, CLTC, FADS1, HSD17B14, PHYHD1, ALG14, NCOA5, TOMM40, PSD4, YWHAG, SNRNP70, CX3CL1, SCO1, PRR13, SUMO2, ZNF865, SLC25A5, GMNN, GPD1L,
SNX1, CDH3, SNURF, SELENOH, AMOTL2, TMBIM6, DGKZ, HOXB7, RFC1, LPAR6, SALL4, TMEM63C, COL18A1, PSMD2, PDXDC1, CAMK2B, GDA, SPINT1, ARSI, MUS81, IFT57, SH3BP1, RBBP4, NOXO1, RAB31,
WNT8A, PTCH2, TMBIM4, HEY2, MAPKAPK3, SMAP1, NQO2, HIPK3, TCEA1, RNF2, DTNB, WWC2, PDK3, LARS2, TEF, METTL4, TAF10, EIF3E, POP7, CRIPTO, KIF16B, DPYSL5, ABCF3, ENOPH1, PIP4P1,
NEUROD1, UBE4B, GTF3C5, NEK11, LEMD1, MRPS10, ITFG1, TCEA2, RPL10, HOOK3, WNT7B, CHCHD10, UBE2D3, USP15, SPMAP2L, SLC1A5, ADGRG5, RPP38, PRDX3, OIP5, TOMM20, RAP1B, TNFRSF12A, PDK1, H1-3,
TMEM171, NAXD, BMP4, COL4A6, HOXD9, HRK, FXYD4, SLC1A3, CSTF3, TUSC1, ADA, SYT1, SLC20A1, SPRYD7, MORC1, DLL1, PPM1H, RAPGEF1, BRD8, NRP2, ANAPC5, FEV, ZNF142, KCTD7, SNCG,
EXO5, SKI, SGTB, MMP14, MORC3, TTC39C, ANKRD13A, DOK4, IFT46, DUSP28, DGCR6, SNX11, DDIT4L, LDHA, HMGB2, ADPRH, COBL, RPTOR, PRCP, LRRC42, SOX3, CDKN1C, BCAR1, CBX7, TWF2,
SLC22A4, RPS6KA3, C14orf119, SRGAP2, HOXD10, LIN52, SLC25A11, OLIG1, KLHL2, SRGAP1, WDR55, MYO3B, CENPP, MFSD2A, AEBP2, CAD, FBXO27, TATDN2, LBX1, MAGI1, IVNS1ABP, EMILIN3, CSDE1, HIVEP1, IGF1R,
ENO3, OPTN, PKP2, YME1L1, SLCO4A1, PLCB3, ITPKC, CCDC93, ALAD, PARD3, CLPTM1, PPIA, SLC25A36, MDP1, VKORC1L1, INTS12, ERP44, TRIM44, IRX3, STX16, RER1, ITGA2, LDLR, HTATSF1, RPS19,
SRSF10, PROSER2, PTRH2, ARF1, HOOK1, WWC1, GLP1R, MIS12, WSB2, RLIM, RTF2, CABP1, CEBPA, CEBPG, HNRNPD, UAP1, MAPT, CAPNS1, ING2, PLTP, APBB2, PPP2R1A, NEMP2, SLC12A4, SUPT3H,
ELF3, PRKCH, RMND5B, SELENOO, GATA3, RPL22, RNASE4, NAB2, PALB2, H2BC7, HAT1, FRAT2, FNBP1L, RPL22L1, SAP18, VWA2, SURF6, MZF1, INTS10, NOL8, MFSD1, SAMD4B, CA13, ZNF397, PEX3,
SIX1, ATP5F1E, DISP2, PDLIM1, PTPN6, DPYSL2, ADSS2, EWSR1, ESPN, SUN1, ACYP1, CXCL16, WRAP53, CREBRF, ROBO4, ALG8, AZI2, TBC1D17, RAD54B, ATG5, EIF4A1, DNALI1, C9orf40, DAPK2, GSK3B,
POLR3D, HOXC9, CSNK2A1, RHBDD2, SRRM4, SOCS2, GPT2, BRIP1, KLC4, PJA2, BRWD1, TRIM7, DIMT1, ARRDC5, RPL21, DTL, SMOC1, PAX1, RBM14, ARVCF, ZMYND12, NAGK, RPL27, HOXC6, POU4F2,
HOXD12, CHCHD7, CXCL12, IDI1, DCLRE1A, L1TD1, PHAX, HSPE1, TWSG1, MAD1L1, RAB1A, PAFAH2, AIFM1, JAKMIP1, ASB8, ERBIN, UBE3B, FBXL3, STAB2, LRP10, TRH, SOX15, PLEKHA2, MPHOSPH6, LRRFIP2,
ZNF274, SPIB, ZDHHC5, CLPB, ANGEL1, YWHAQ, DCAF10, AP3B2, ATAT1, ATP10D, EBI3, IGSF21, MBOAT7, SLC4A11, FAR1, VSTM5, ZBTB37, TUT7, LPCAT1, FUBP1, UGGT1, JUNB, MVB12A, NHEJ1, ZFP3,
ANXA8, UXS1, DGKA, PDE10A, GRPEL2, GRK4, ZNF367, GLUL, CCDC106, BAZ1B, SPAG7, HOXB6, BBS9, GNAL, BAP1, MRPS33, ILRUN, NPC2, YBX1, LZIC, SMU1, PNRC2, CHP1, BPTF, TNIP2,
BHLHE41, TMEM129, RASSF1, MTFP1, NUDT16, REEP6, TP73, NT5C2, STXBP2, WTAP, VPS37A, SMG1, SENP3, OSBPL1A, NCAM1, SDCCAG8, MGAT4B, PA2G4, RASSF7, FASTKD4, CYTH3, UBAP1, HAGH, SDF4, PDP2,
ANKRD53, SET, SMS, KCNC4, RAB3D, LACTB2, EIF4H, SLC71A1, TIPE1, SLC25A1, DACT2, RBM34, TOMM7, TSPO, GTF2F2, SF3B3, RIGI, PRPF4, NECTIN3, TMCO1, VCF1, CXXC1, SUSD6, HOXA9, SSR2,
DNAJC6, MCEE, TMEM125, ACAP3, LURAP1L, MIEN1, SOD1, CRIP2, MGAT3, ZDHHC3, NKAIN3, GIT1, CBX5, ANKRD42, AGRP, KCTD20, SLC4A3, PKM, SLC66A3, KCNA4, DMRT2, NVL, C8orf33, GABARAP, SRP54,
S1PR2, CBX3, MTCH2, EMX2, KDM7A, WDR36, SEMA4B, SCAF4, CNIH3, ATXN2, HDGFL2, TMEM192, ZSCAN10, EMC10, PGGHG, ARHGDIG, CTPS1, ABHD14A, PATZ1, KANK1, GPR101, ESYT1, EEF1A1, TSPAN14, GIPC1,
ATG2A, SEC14L2, HAS3, SARS1, NUPR1, NPR3, SDC3, LRFN4, EIF4E2, HLF, MYOZ1, BOLA2, MFAP3L, HOXC10, EVX1, ACTN1, LSR, KIFC3, MRPL10, TMEM168, ADRB1, CASKIN2, HNF1B, LDLRAP1, TBP,
ME2, COQ5, RNF167, ZNF692, ATP12A, RNMT, SMYD5, LEMD2, ZIC1, SLC6A1, SIX4, PRKCSH, MLLT10, TMEM242, SEH1L, SLC12A9, RRM2B, STX2, ZNF428, GPC1, GDF15, CDK1, ZNF616, PPP2R3C, UNC5D,
SUGP1, CLSTN1, CDKN2AIP, SSBP1, CD109, LATS2, TBC1D19, STAT2, ABCC5, NCBP2, GART, TICRR, FAAP24, THRA, NAT10, LZTS2, PDE5A, PLPPR1, PRDM8, SYT14, FBXW8, GSG1, SGO1, SLC25A40, F2RL1,
MSH2, KLHL22, CHEK1, GNAI3, TBX3, PNPLA6, L1CAM, SLC12A7, CRTC1, IRGQ, NPM1, DARS2, TTC14, GNA11, ANP32B, PTPRN2, IGSF8, ETFRF1, PLD2, ETFB, PINX1, ARHGAP35, DPAGT1, KIF5A, RRAGA,
SELENOK, CBLC, ITSN1, RAB42, FBXW2, TDH, E2F4, CDH8, PPIL1, UTP14C, ARNT, TMEM127, RPGR, PTPRA, RMND5A, FYRD1, CCNO, RTL6, MYCL, RNF207, KIF1B, KLHL18, COPS8, PCDHGB3, STARD3NL,
GPR35, COL4A2, PRDX5, DNAJC28, GLIPR2, ZWINT, ALKBH5, FANK1, PITPNB, CDCA5, SLX1B, PEF1, JAZF1, DDX5, LY6E, ANO1, CTNNB1, TRA2A, CALM1, FAHD1, OSER1, PICALM, TOR2A, ACO2, CDKL3,
PPM1M, NPY, PRMT7, ENPP4, SETD6, PIP4K2A, ZFP57, AVPI1, SERTAD2, UBAC2, ZFAND3, FYN, UTP15, PTOV1, MISO1, DNMT3L, LNPEP, USP21, PHLDB1, TCEANC, PHOX2B, RASL10A, CPNE4, MAP4K3, SMG7,
NCAPH2, CHRNB4, NPTXR, TUBA1C, RBM38, ACKR3, BANP, FOXH1, SOX9, RABGGTB, FOXC2, FAM161A, CA7, CFAP20DC, RNF4, SCFD1, PPDPF, OLA1, ZSWIM3, TFAP2A, TXNDC11, EVA1C, RNF14, NEMF, RNF10,
NIPA2, ITGA5, RNF130, OAZ2, NTN1, BHLHE40, PSEN1, TCEA3, DDX19B, IGF2BP1, NKAIN2, SPTBN1, FSCN1, SALL1, NREP, SDHB, ITPRID2, SLC35G1, MED26, CCNE2, TAGLN2, COX17, COL4A5, OGA, KNDC1,
NPEPPS, PRDX6, GPA33, NMUR1, THRAP3, CASP9, ARL4C, SIRT1, PANX1, C19orf47, PDE4A, SULF2, GPR139, NOL3, ALS2, KL, PODXL, SMAD2, TCAF1, CDX1, ELAPOR1, ZNF471, TMEM179, EEA1, PCDHGA10,
PTGES2, CRPPA, EPHB3, TBX2, MICU1, H3C6, DYNLT4, NIBAN3, SIGMAR1, PYGO2, RABIF, JUP, FBXO15, WBP1L, UBE2G2, GLT8D1, PKD2, CBLN3, GAN, COMT, DDOST, LIG1, CPSF6, AGTRAP, KIF20A,
USP2, H2BP2, FTL, ZFP28, ASB16, GET4, FAM219B, POU3F2, MPHOSPH10, TMEM135, ACTR6, CDK5, AIMP2, GATA6, APOC1, ARHGAP28, CAPZA2, CTTNBP2NL, ANXA2, ANXA7, GATA4, PPFIBP1, POLA2, ESF1, LARGE2,
FAM13B, RPLP2, AGPAT5, C2CD5, NEIL2, RPS9, CTH, NCK1, CLK1, UGDH, HYPK, GOT1L1, HOOK2, CDC73, NKX6-1, PHOSPHO1, PLA2G6, TFCP2L1, ZXDC, UBE4A, ARL2, CFL1, CKAP2L, TKT, CANX,
BRPF1, DDX39A, ZBTB44, DPY30, ITGA3, ZNRF2, TPST2, MRPL49, GFUS, EGLN2, PCBP1, KLHL21, VCPIP1, CNPPD1, VAT1, GABARAPL2, ST14, FOXF1, KIF3B, TGIF1, ELMO3, EIF2S1, ZFAND2B, ARL2BP, KAT6A,
MGA, PTBP1, UBC, CFDP1, LRIF1, PTH1R, GSTT2, VAMP4, KCNH7, ALKBH7, KLF9, RASL12, FOXE1, RPS25, BUD13, ANKRD37, MYBL2, CPEB2, POLB, MGARP, EMP2, KLF5, C6orf62, HOXB4, DNMT3B,
SNAI1, FBXO21, CCP110, KRTCAP2, EFEMP2, STK11IP, FOXM1, ETFA, CDCA4, SHH, MRPS15, GLI1, PPP2R5B, SH2B1, POU4F3, RPN1, LEPROTL1, TEDC1, SIX6, CERS5, APAF1, NIP7, FDFT1, NINL, ATP23,
KLF16, ACER1, ST6GAL1, FABP5, GLOD4, HIC2, BDNF, PDCD10, SGPL1, PCIF1, PES1, NOL12, OLFM1, C9orf152, VAMP3, RNF125, MOB3A, HUNK, CDC27, BTBD9, CDK5RAP1, KMT2A, CALCOCO1, SBDS, GATD1,
GFRA2, CPT1A, ABCA3, AANAT, TXNRD2, NOLC1, SSB, THBD, PML, H2BC14, SOX2, IGF2BP3, PACS1, UBXN1, BTBD7, MAP3K4, TBC1D24, CIMAP1B, BRAT1, ATRIP, KIT, HEATR3, H4C8, CRLF3, BLOC1S1,
ELOB, ZDHHC12, RPS29, ERP29, GALNS, IFIT2, ITGA8, PRIMA1, LOC100652824, SH2B2, DPYSL4, ARL4A, CACTIN, E2F8, CSK, GTF2I, PMEPA1, FUBP3, SKAP2, PHF12, FLRT2, LDB1, STYXL1, TUBB2B, OXCT1,
MON2, ADCY3, ARHGAP12, SSR1, SLC25A27, DVL2, WEE1, TRIM41, ALDH16A1, GPR137, SOX12, PCP2, STX8, RRP1B, HMCES, LBX2, TOPORS, SPP1, NCBP3, PRMT2, RBPMS2, TPGS2, TMEM230, KDM2B, SNIP1,
HOXC8, FZD2, H2AC7, NDC1, PRKG1, REST, ZFYVE16, DALRD3, SPATA7, REV1, CAMTA1, ATP5F1D, HPS5, HELLS, TACC1, CTDP1, PAX7, SCAF11, TMED3, TLNRD1, CPT1C, TTLL4, ID3, MOB1B, CR1L,
TMEM41B, ATOX1, PTGFRN, LAMTOR2, TRIM28, BHLHA15, NECTIN2, LY6G6C, ZYG11B, MAP3K1, E2F7, HMGN2, PTPRJ, NECTIN1, MYO9B, ZNF646, PYCARD, GPSM2, MID1IP1, EN1, SPATA6, MRPS18B, SLC39A10, RPL18A, ARMC7,
SLC17A7, HMGCL, YEATS4, ADM2, AP5M1, MAP4K4, LYPLA2, SUN2, PLD3, HSPA13, CPT1B, RAB35, PRCC, SSTR1, SOX17, SHF, ZMYM1, BARD1, C1QTNF7, NKX2-1, KLHL28, WARS2, CPPED1, RALB, RAD23B,
TMEM141, ARHGEF18, ACTR1B, NSD2, VAT1L, NPDC1, MCM2, HOXA2, UBB, SMAP2, PSEN2, DDX31, RCBTB1, SQLE, IMP4, CNOT8, B4GALT7, RPS6KA5, STRN, C19orf67, RO60, TRIP12, GRHL3, FCHO1, RFX1,
ARIH1, CCDC141, KYAT3, CCL27, ARHGAP26, MSMO1, TEKTIP1, NDUFAF5, ACIN1, CNOT2, CENPH, PROX1, ELP1, PIKFYVE, SMOX, PLAC9, DLL4, PIP4P2, IFNLR1, EXOSC7, GLTP, IZUMO4, LITAF, HAND2, CHMP5,
FBXO6, USP12, CYP1B1, PGM2L1, LSM4, NIF3L1, MAN1C1, RAB8A, AKAP10, B3GNT8, SMPD3, TONSL, HSF4, UFC1, DSG2, PORCN, ESX1, KANK2, CRABP1, UHRF1, RITA1, HSP90AA1, DLGAP4, TBC1D10B, TMEM175,
GPR155, RHOF, CBX1, LIN28A, KDM6B, SLC38A2, PHC1, ABI2, VPS26C, TOMM40L, AACS, GLG1, MSRA, NEK7, SERPINA3, UBN2, KCNK6, GAD2, B3GAT3, RELL2, ETF1, NGFR, MAP1LC3B, ATP6V0D1, POLR3G,
UBLCP1, FDXACB1, SYNCRIP, SLC52A3, NIT1, RPL7L1, SNRPN, DLGAP3, CCNE1, HES3, KATNBL1, TMEM81, PSTK, CA5A, NANP, CENPA, ZNF608, MRPL47, ETNK2, CLIC4, AGO1, XPO1, MRPL15, SLC39A6, FYTTD1,
NDUFA7, ROCK1, MTHFR, KAT7, PLEKHJ1, SMC2, CD164, PARP2, AP5B1, RPL41, ZNF512, SP9, DHH, JPT1, SH3GL2, HLA-G, EARS2, C9orf78, CYLD, CRELD1, LRRC20, PCDH8, H4C11, SLC36A4, MICAL1,
MTF2, NACC1, NOP16, ALX3, HLA-DQB1, DNAAF9, DAZAP2, SLC12A8, TTC9B, POLR1A, ALDH7A1, TGFB2, WDR48, TERT, LGALSL, DSCC1, ABCC4, SPIN1, HABP4, U2AF1, EGR3, TMEFF2, MAPK9, HTT, EEF2KMT,
FGF3, SNN, NEK2, NAPB, CHAF1A, INAVA, DPPA4, LETMD1, OLIG2, NCOR1, EXOC3L1, PPL, U2SURP, COMTD1, TERF1, NABP1, ATF4, MGME1, DLGAP1, KLF3, PTGR3, ZNF251, TEX14, TEX36, MAP3K6,
RIPK3, PSAP, STRM, MEST, MTX1, FZR1, RBM22, MYBBP1A, DAB1, RTEL1, PIGP, PDCD6, COX7A1, POLR1D, NME5, COL6A2, NR2E1, VDAC3, MORN1, LRPPRC, FAAP100, GFOD1, TCF19, GRIA3, KIF2A,
NANOG, ANKRD34C, H2AJ, VWC2, SERINC1, METTL16, ACADM, POU2F1, SBF1, HAUS1, COL14A1, PPP1CA, CD83, L2HGDH, NPTN, MMP17, TRAF4, CCN3, SYNRG, MBOAT2, BAIAP2L1, SYNJ2, TOMM70, MS4A13, RPSA,
SLC18A3, EPHA4, DHX33, SIN3B, CABLES2, TTC33, CNEP1R1, OGT, PARP14, CFAP263, LETM2, STARD4, ZIC3, ACO1, SMYD2, HOMER3, TMEM245, TRIM14, SFXN3, FRAT1, ATG14, TMEM51, VASP, MIF4GD, ATF3,
FAF2, UPP1, PIGL, POLR3F, KCNC3, GPR4, ZBTB7B, KCTD9, GTF2A2, ARID1A, ZIC4, RB1CC1, FARP1, CHLSN, ITPR3, IMPDH2, GLRX3, IRX5, H1-2, FOXO6, RFNG, HNRNPDL, SLC25A10, PTPN14, HDAC5,
CKS1B, MBD3, SLC29A3, RLBP1, GLIS1, KIAA0753, EIF4ENIF1, SERPINI1, GATAD2A, TMEM106C, DNAAF5, RBM39, DDB1, PIMREG, UTF1, CBR3, ZCCHC7, GDNF, NPTX1, CRTAP, ADIPOR1, HTRA1, LRRC1, PPP1R9B, TFB2M,
POU3F3, ATAD5, TMEM37, PICK1, CFAP68, SRRT, TLE6, MKRN1, FKBP5, TP53, GPX1, DIABLO, ERBB2, MMAA, DNAJC19, BBS1, UTP25, SYT7, USP27X, BORA, GPBP1, UCP2, MRPS12, TMIE, ONECUT2,
KRCC1, QTRT2, MAX, CCND1, SEL1L3, INPP5K, PPP1CB, SLC39A14, ANKRD6, INF2, TPRA1, TAPBP, ZNF260, AP1G2, WNT11, FAM111A, RPS6KA1, MPIG6B, PNKP, CLCN2, CD151, GLCCI1, SPRY1, EMP1, PHETA1,
BARX2, ASB1, BCAT1, PDE12, EFHD2, ZDHHC18, STAT6, VPS4B, NAT14, CREB3, FHDC1, FBXL18, PCNP, PPP1R14D, MED9, BCR, NUAK1, AAGAB, STX4, DLX4, IRX1, BBLN, PCF11, CEPT1, SF3A2,
AKT1S1, ADTRP, SNRPD3, ACTN3, NXPH4, EIF2B5, ARAP1, PPP4R3B, GJB4, CASTOR1, WASHC5, PHYH, SIX3, VPS37B, ZNF644, ACTR2, SERF1A, MSI1, IFRD1, TRMT112, RPS26, SOX30, WWOX, NUP50, HADHA,
NEK8, MYL11, ZNF687, SEC14L1, TMEM123, PIGM, AFMID, ZBTB7A, CRYZL1, CPSF1, SCAMP4, TSPAN1, ZC3HAV1, SCRIB, KICS2, OCLN, GEN1, ZSWIM9, B4GALNT4, SLC4A2, HPS3, RGS19, MPC2, BORCS6, LHX2,
SNAI3, H2BC15, ZNF628, TMEM65, ISCA1, ZFYVE1, ANAPC13, CHMP7, BAK1, MYBL1, RPL27A, YPEL1, SACK1E, NDRG1, PNPLA8, NFATC3, HDGF, PROKR2, HELT, VMP1, NDUFS2, SPRY4, CYSRT1, ZNF777, PARK7,
LAPTM4A, HOXC12, GAR1, RND2, TBC1D10C, UBASH3B, RACGAP1, GIT2, RIOK1, H3C3, ADAMTS4, NXF1, CSTB, SCN2B, MZT1, MAP6, MBD6, TOB1, ADH5, SEC61A1, KYAT1, EPHX2, KLF6, PPP2CB, MMS19,
GDI1, SRSF1, HSP90AB1, MACROD2, HYAL1, RUNX1, SERINC3, DORIP1, CBFB, DAZAP1, PLA2G15, ABCB8, RRM1, CDH5, TMEM50A, DUT, ADAM17, ELL, RPS8, DRC5, SWT1, LRP6, TRIM59, RNASEH2B, ABI1,
WDFY2, EIF5A, NOL9, CHL1, HES1, POLG2, C10orf88, DEAF1, NAGS, GFPT2, SCUBE3, SH2D4B, KLHL34, MTSS1, ELMO1, HES2, MCRS1, MAPK1IP1L, STK40, MARK2, SLC5A5, MSH6, TFDP2, RAD51C, CCDC61,
DERL2, MYO5C, CRLF1, GOT2, SMARCD1, BCL7C, MTCL3, ELMOD3, LMAN1, LRRC2, BAIAP2, SLC19A3, EBF3, MASP2, SMAD3, UGT1A1, WNT6, FGF18, HVCN1, ZFYVE28, IFITM3, TMSB10, AFF4, HMGN5, HSPA4L,
BCL6B, H2AC15, DCAF17, DDX41, DDX42, MORF4L1, ADRB2, TAL2, NR4A1, C1QBP, VPS52, FAM229B, TBXT, PRKCI, TUBA3C, PEBP1, DNAI1, ZNF12, XRCC3, EFNA3, FN1, IKBIP, UHRF2, MMP11, DNAH8,
LMNB1, RICTOR, ABLIM3, TUBB2A, AMH, ATG4B, DMWD, UBE2D1, PEPD, TRMT61A, CRY2, CASP6, NKX2-8, TMEM63A, ARL5B, CDC42, HUWE1, ADCY7, STRA8, CZIB, STYXL2, SETD5, DEPDC1B, FGF12, PARP16,
TADA2A, GNB2, POFUT2, IL17RC, HYOU1, MPZ, AEN, ECT2, TXNDC17, ESRP2, ESYT2, NID2, NKX1-2, ISOC1, PLA2G1B, NODAL, DNER, ACTG1, TRAF6, RASGRP2, IMPDH1, CALR, CEP57L1, CSNK1G1, TCP1,
NCK2, NEURL1, GAK, POR, DUSP6, MRPL17, MSN, P2RX2, ARHGAP33, MMUT, DNAJA2, RHOG, DEF6, AP5Z1, ABHD11, ANKRD33B, TXNRD1, TSPAN17, KIF2C, LHX6, SMIM14, HSF5, ARMC6, E4F1, GIPC2,
ZFAT, SDHC, FBXO39, COQ10B, RAD9A, CD68, CASP8AP2, GPRC5A, TBCD, STRADB, DHPS, TRAPPC1, EYA3, DPPA5, LSM12, CD2BP2, ADAMTS18, MSH4, H2AC8, HOXA13, STPG2, BCL7B, DZIP3, ADIPOR2, ADD1,
FCGR1A, FTH1, ACKR5, DPY19L4, HNRNPL, KLK1, MBTPS1, NPRL2, ASXL2, DMBX1, TRIM71, RPL23, NBR1, PFDN2, VSTM2B, IRF2BPL, C6orf141, MDH2, ACTN4, RPS3A, NADK, RAP2B, TMEM167B, PLEKHG4, STMN1,
TMEM134, COPS7B, RBMX, NLN, HSD17B11, RASA2, IMPA2, FANCG, MKRN2, CLIP2, ZNF585A, SLC44A3, EGR1, HNRNPU, FAF1, MPDU1, ADAM23, CRIP1, ICMT, COPS5, COQ4, PUS10, TSLIG1, CDC42SE1, FJX1,
CNN3, AQP11, FBXL6, CNOT10, KLF15, BCAR3, DYRK3, LRRC34, PTF1A, WIZ, SP5, TMEM33, EFNA1, SLC51A, GK5, TPD52, NOTCH1, H1-1, PDGFC, FOXO3, PPM1L, CHMP2A, LSM2, PDCD5, LRSAM1,
RPL7, PHKB, HBP1, MOS, HAUS2, ZFP36L1, MTARC2, IFT25, HRC, CBLL1, TTLL1, ABT1, TRPM4, RGL2, MRNIP, PPP4C, TRIM13, SLC25A23, INCA1, FAM174C, TENT4A, NOVA2, SLC30A6, CCHCR1, CCDC88A,
PRADC1, LRCOL1, PCDH7, CCDC92, PDCL3, H2BC3, MRPL12, ABLIM2, GOLIM4, SLC25A39, ITPKA, SOCS3, TBX6, MED4, AKIP1, ASNS, XRN1, ARL15, DRG1, PADI2, ZNF408, CAMK2N1, ZNF205, SOX18, SERTAD1,
EFNB3, RXRA, NTAN1, SHE, PGS1, PFN1, SDR39U1, TBC1D9, MARK4, CADM4, EMX1, NSDHL, ASS1, YOD1, ROR2, SKP2, TNFAIP1, ATG13, MOBP, PPIF, HAND1, CCDC77, RUMY1, CYP39A1, BSDC1,
ZC3H14, SP7, PDLIM5, WT1, MLLT3, DIAPH3, TSC22D1, VPS13A, ATXN2L, IRF5, PPM1J, MPC1, UTP4, SMCR8, PRDM16, MFGE8, TLX2, CMTM1, SPRED2, SHCBP1L, TACR2, HOXA5, MVD, KRAS, CNOT9,
ACOT11, MAP1B, AGAP3, PLPP2, MEIS1, ZC3H15, SEC13, STMN3, COCH, DCTN4, CBX4, ACVR2B, RIOK2, PRKG2, CORO7, CDT1, H3C2, AIP, INTS15, BMAL1, HELB, SRSF3, KRT17, PYM1, FOXD2,
MAP2K7, MTDH, MND1, PKD1L3, HOXD3, CLDN14, EXD1, ASCL1, MCL1, OPA3, ILF3, CNP, MTRF1L, SLC8B1, PLEKHG3, CHCHD2, IRAK2, RNF44, SYTL2, METTL18, ARF4, SHROOM3, UQCRH, EDRF1, HIRA
